# Mumps virus infection

Organism: Homo sapiens
Source: DisGeNET, all sources
Class: Disease or Syndrome

Score below 0.1, mostly text-mined (8):
CXCL10, HSPB1, HSPB2, IFNA1, IFNA13, MRC1, STAT1, HSPB3

UMLS: C0858009
